Organism: Homo sapiens
Source: miEAA, NPInter mature

microRNAs (27):
hsa-miR-130a-3p, hsa-miR-130b-3p, hsa-miR-134-5p, hsa-miR-138-2-3p, hsa-miR-155-3p, hsa-miR-19b-1-5p, hsa-miR-212-5p, hsa-miR-216a-3p, hsa-miR-301a-3p, hsa-miR-301b-3p, hsa-miR-3118, hsa-miR-340-5p, hsa-miR-365a-3p, hsa-miR-365b-3p, hsa-miR-370-3p, hsa-miR-378a-5p, hsa-miR-378c, hsa-miR-378d, hsa-miR-378i, hsa-miR-422a, hsa-miR-454-3p, hsa-miR-485-3p, hsa-miR-494-3p, hsa-miR-532-3p, hsa-miR-6884-5p,
hsa-miR-874-3p, hsa-miR-877-3p

microRNA set: RP5-935K16.1
